Compound: AMILORIDE HYDROCHLORIDE
Species: Homo sapiens
Database: DGIdb

Targets (4):
- HSD17B10 (hydroxysteroid 17-beta dehydrogenase 10): DTC
- SCNN1A (sodium channel epithelial 1 subunit alpha): blocker; ChEMBL
- SCNN1B (sodium channel epithelial 1 subunit beta): blocker; ChEMBL
- SCNN1G (sodium channel epithelial 1 subunit gamma): blocker; ChEMBL
